Organism: Homo sapiens
Source: Enrichr library Elsevier Pathway Collection
Set type: genes taking part in a curated pathway
Resource: http://www.transgene.ru/disease-pathways/

Genes (16):
BRAF, CREB1, DRD2, FOS, GNAI3, GNAS, JUN, MAP2K1, MAP2K2, MAPK1, MAPK3, POU1F1, PREB, PRL, RASGRF1, RASGRP1

Set: DRD2 Pharmacological Inhibition in Hyperprolactinemia
